# regulation of neuronal signal transduction

Organism: Caenorhabditis elegans
Source: Gene Ontology annotations
Aspect: biological process
Evidence codes: IMP mutant phenotype

Any process that modulates the frequency, rate or extent of neuronal signal transduction.

Genes annotated directly (3):
- dop-2 (Dopamine receptor 2): involved in, IMP PMID:26156999
- unc-7 (Innexin;Innexin unc-7): involved in, IMP PMID:26156999
- bpnt-1 (3'(2'),5'-bisphosphate nucleotidase 1): involved in, IMP PMID:27397889

Identifier: GO:1902847
Parent terms: is a regulation of signal transduction
Regulates: regulates neuronal signal transduction
